protein/peptide modification: increased duration (hydroxyurea)
Saccharomyces cerevisiae S288C, Saccharomyces Genome Database phenotype annotations

Parent terms: is a protein/peptide modification: increased duration

Genes whose perturbation gives this phenotype (1):
- GLC7 (type 1 serine/threonine-protein phosphatase catalytic subunit GLC7): unspecified, classical genetics, alpha-factor block release, increased duration of Lcd1p hyperphosphorylation; similar results obtained with glc7-129 (D137A, E13 PMID:19884341; unspecified, classical genetics, alpha-factor block release, increased duration of Rad53p hyperphosphorylation; similar results obtained with glc7-129 (D137A, E1 PMID:19884341
